Organism: Escherichia coli K-12
Source: Gene Ontology annotations
Aspect: biological process
Evidence codes: NAS non-traceable author statement

Genes annotated directly (3):
- ybhS (ABC exporter membrane subunit YbhS): involved in, NAS PMID:32390957
- ybhR (ABC exporter membrane subunit YbhR): involved in, NAS PMID:32390957
- ybhF (ABC exporter ATP binding subunit YbhF): involved in, NAS PMID:32390957

Complexes and other annotated entities (1):
- Sodium/lithium ABC transporter complex: involved in, NAS PMID:32390957

GO term: tetracycline transmembrane transport
The directed movement of tetracycline from one side of a membrane to the other. Tetracycline is a broad spectrum antibiotic that blocks binding of aminoacyl tRNA to the ribosomes of both Gram-positive and Gram-negative organisms (and those of organelles).
Identifier: GO:0015904
Parent terms: is a organic hydroxy compound transport; is a transmembrane transport
